Yaba monkey tumor virus IEV and EEV membrane glycoprotein
Homo sapiens, Enrichr library Virus-Host PPI P-HIPSTer 2020

Set type: human proteins that interact, or are predicted to interact, with a virus or viral protein
Resource: http://phipster.org/

Genes (209):
A8MT79, ACAN, ADAM28, AHCY, AP2A1, AP2B1, APP, ARHGEF11, ARRB1, ARRB2, ASGR1, ASGR2, AXL, B2M, BAG3, BCAN, BRCA1, C3, CALR, CCL1, CCL16, CCL23, CCL28, CCL3L1, CCL4L1,
CCL5, CCL8, CD1C, CD1E, CD207, CD209, CD248, CD302, CD69, CD72, CD8A, CD93, CDH1, CDH4, CHODL, CLEC10A, CLEC11A, CLEC12A, CLEC12B, CLEC14A, CLEC17A, CLEC18A, CLEC18C, CLEC1A, CLEC1B,
CLEC2A, CLEC2B, CLEC2D, CLEC2L, CLEC3A, CLEC3B, CLEC4A, CLEC4C, CLEC4D, CLEC4E, CLEC4F, CLEC4G, CLEC4M, CLEC5A, CLEC6A, CLEC7A, CLEC9A, COL14A1, COLEC10, COLEC11, COLEC12, CSF3R, CSNK2A1, CXCL5, CXCL6,
CXCL9, DGCR2, DIAPH1, DSG3, EGFR, ELAVL1, ENAH, ENO1, EPHA2, EPHB2, EPOR, EZR, FASLG, FAT2, FCER2, FMNL1, FN1, FREM1, GGA1, GGA3, GRAPL, GRB2, HFE, HLA-A, HLA-B,
HLA-C, HLA-DMA, HLA-DPA1, HLA-DQA1, HLA-DQA2, HLA-DRA, HLA-DRB1, HLA-DRB3, HLA-E, HLA-F, HLA-G, HLA-H, HSP90AB1, HSPA4, HSPA5, HSPA8, ICOSLG, IGFN1, IL2RG, IL6ST, INSR, ITGA10, ITGA4, ITGB4, KLRB1,
KLRC1, KLRC2, KLRC3, KLRD1, KLRF1, KLRF2, KLRG1, KLRG2, KLRK1, LILRB1, LILRB2, LRP2, LY75, MATN3, MBL2, MEX3C, MICA, MICB, MR1, MRC1, MRC2, NCAN, NPM1, OLR1, PABPC1,
PF4, PF4V1, PFAS, PKD1, PKD1L2, PKD1L3, PLA2R1, PRG2, PRG3, PRKAA1, PSMD1, PSMD4, PTPRB, PTPRJ, RAD23B, RAET1E, RAET1G, RAET1L, RAPH1, REG1A, REG1B, REG3A, REG3G, REG4, SELE,
SELL, SFN, SFTPA1, SFTPA2, SFTPD, SNRNP200, SRC, SRPK2, STAT1, STAT3, SUB1, TARS1, THBD, TNF, TNR, TTN, UBC, UBD, UBR5, ULBP1, ULBP2, ULBP3, VARS1, VCAM1, VCAN,
VWF, XCL2, YLPM1, YWHAB, YWHAE, YWHAG, YWHAH, YWHAQ, YWHAZ
